affects
Homo sapiens, Harmonizome dataset GeneRIF Biological Term Annotations

Set type: biological term
Association: gene-biological term associations from literature-supported statements describing functions of genes
Measurement: association by literature curation

Genes (1054):
SLC5A6 PTPRJ DNMT3B MUS81 SERBP1 CDH2 SOX2 SCN10A MMP9 MEN1 SMN1 GPT IFNG RHOA SP3 MSI1 CACNA1G IGF1R FOXP3 PAX3 PPIA TWIST1 ROCK1 SERPINE2 NUCLEOLIN
GRIN2B SMAD2 C5 SRC SLC28A3 SKI LHX3 CHI3L1 ETS1 AGER RAC1 MTDH RLN2 IL4 NDE1 MIR101-1 TBC1D1 MIR22 F5 IGHV1-69 AMOT NOS2 SLC67A1 FLI1 GSTM1
NOS1 MSH6 RAP1A FHIT EME1 MIR93 MCHR1 CTLA4 CYP3A4 CSF2RB OPRM1 IDO1 MSR1 MYC GLA PLTP IL3 HLA-DRB1 SERPINA1 PLAUR HMGN1 NDUFV1 FOS LRRK2 RXRA
SPI1 ANGPT1 CYP2A6 PRKDC DRD1 HLA-DQB1 TERF1 POU1F1 CRP PPP2R5D NBEA GJB6 HNF1A NR1H4 EPO PMP22 IL32 TMPRSS11A ALG3 ATM PROC ICOSLG LRP1 SMN2 RXFP1
CTBP1 APC CCR1 CEP192 SH2D1A ENG SOX5 TMEM106B MIR130B MST1 TERT ATR KSR2 NIP7 TCN2 BAALC TLR7 YWHAZ TNF STAT3 SAP30BP HSF1 GRK2 MUC1 BAIAP2
LIMK1 BACE1 MAP2K4 PRLR MIR221 BRAF PAK1 TMPO GHRL SP1 RPGR PPM1F PDS5A PRKCG CAV1 BRCA2 HLA-A MAPK9 ACE IDH1 BEX2 CDKN1C RYR1 PIK3CA KCNK4
SFTPA2 TBP RAB5A BNIP3 TAF15 HPRT1 MT-TL1 VAPA PCSK1 LCAT NR1I2 CLOCK KLF9 JUN FTO GIT1 CEBPB IL2 ADORA2A FMR1 INPP5D TAOK2 SLC25A27 WRN ACACA
NEWENTRY PPP3CA ICAM1 PLK2 CCL8 TNFRSF11B HDAC3 MBD2 F10 PTK2 HNMT TCEAL7 CDKN1B TIMP2 CFL2 DCLRE1C RAB11A IRGM SIVA1 KAT2A IL21 MAPK7 NCKIPSD PPP1R9B SH3BP2
ZFYVE27 SI CD55 MLC1 MAOB DDB2 APOB MAPK1 GP1BA CHEK1 F8 MIR27A RRM2B ABCA1 ATXN8 CTCF ADRB2 STX1A CDC25A CYP19A1 CBR1 IL17A HRAS ZFPM2 TRPS1
GRIK1 CYP1A1 RAPGEF3 SOD1 ELN A2M EDN1 ADAM10 PINK1 GP1BB KLF4 NFATC2 NCOA3 AGR2 SIRPA IFNL3 S100A9 HTT SIAH1 XRCC3 NPPB CACNA1I PLD2 DHFR CETP
GNB3 NXF1 PLG IL23A GSTT1 CCNE1 LEF1 F2 WNT1 PDCD4 IL12B PPP1R2 LATS2 IL18 MITF DKK1 RNF11 BTN3A1 TRPM6 DNM1 VDR TPMT AGPAT2 CD151 VLDLR
IKZF1 GBA2 DEFB1 NLRP1 TRIB1 IL23R MCM2 KRT8 DNMT3A DAOA LMNA PROM1 EPS8 SSB FLNA NAT1 MIR3151 TET2 CXCL8 CDX1 CYP3A5 OLR1 RANGAP1 FSHB BSCL2
IRS1 INSR MIR143 APOE SETD2 PIK3CG EGF NGFR CACNA1H HK2 TEK AKR1B10 SIRT6 HSPG2 IFNB1 CYP1B1 FBH1 COL18A1 MRPS30 DCK MIR137 PAK2 CYP27B1 ALK EGFR
APLP1 ESR1 MAD1L1 SFTPB STAT5A SLC25A43 ATXN1 CTNNB1 FECH PER3 TLR9 XPO1 ZNF224 LIF SLC11A1 GCK MRE11 SPRY2 MIR373 TAPBP IGFBP5 TP53INP1 LATS1 FCGR2B GLRA1
PPP1R1B CHRNA4 DMPK HIF1A OGA TIMP1 SNAP25 SPAG16 PI4KA PLK1 IKBKG PRKCD GABRA2 NME1 SLC6A14 SMAD3 MLH1 PRKACA CYP11B2 NAA15 POMGNT1 ARHGAP24 AIP MAP2 UMOD
CDK1 ZFPM1 FURIN GDF15 ITGA2B CDH13 SLC1A2 PDE8A XRCC5 RANBP1 NGF NTRK2 ARVCF STC2 PTN EOMES VIM JPH2 DCN PDE4A DSE POLB CD28 PMEL NR5A2
P2RY12 TXN GRB2 SUMO1 APP GNMT CTTN ANG POU2F1 TRIM22 JAK2 TIAM1 APOC3 USF1 VRK1 FOXP2 PKD1 LARS1 TSG101 SMARCB1 BBC3 KIF21A SERPINE1 HRG PTPA
GJB2 BCAR1 CDC42 GSN MIR27B PRKG1 TXNRD2 GSK3A OCLN NAA10 LNX1 CLCA1 BCL2 ERCC1 ITGB3 S100B LPL PRKN F3 EPOR FGA KIR2DL1 YY1 CRHBP CCNB1
EZR ADCY3 MTHFR CD38 ID2 CLEC4A BMP6 THBD PRMT3 TCF7L2 DDX17 CCN2 TESPA1 ABCG8 APOA4 PTGS2 STAR TNFSF11 PTX3 TNNI3 IL1B SUDS3 PREX2 NOS3 SHMT2
PTEN MICAL1 PDCD1 CCL2 CSNK2A1 NFKB1 DPEP1 NR3C1 IGF1 SLC6A4 MAP3K14 PPP4C IL10 LEP TBX21 FSHR SCNN1A ABCC2 SCN5A ZNF217 MUTYH TRAF2 IRAK1 MC4R APC2
SRSF9 KCNN4 LAMTOR1 HEPACAM CYP17A1 UPF1 SDC1 KMT2B AURKB ABL1 GSTM3 CD36 PXN MAOA ANO2 BRCA1 PLAT B4GALT7 MVP CDKN1A POR UGCG FADS1 SLC15A1 GSTA4
TNFRSF12A SEMA3E SPP1 PSEN2 CYP2C9 FEN1 MIRLET7A1 IAPP DICER1 ERP29 CDC7 BMAL1 USP22 SPAST PCSK9 CD14 RCHY1 INS PBK CYSLTR2 SNW1 STX2 DLX3 NDUFS2 F2R
IGFBP3 RAC2 CLPTM1L SMG1 KDM3A HAMP HDAC1 ITGA4 CCL21 MIR106B TBX19 MICAL2 MIR146A PRODH CASR GSTP1 SIRT1 SLC19A1 OCRL DRD4 ISG15 TYRP1 SNAI1 FLT3 SOD2
DLL4 AIPL1 ARHGAP21 LMNB1 PDCD6IP POLR2A AP3B1 YBX1 ATP6V1C1 MPO AKT1 CHEK2 WT1 TGIF1 GSK3B SLU7 MMP14 KIF3A PTPN22 PLA2G7 SLCO1B1 OGG1 IL6 MAPK8 UGT1A1
NR0B2 TMPRSS6 PACSIN3 MIR34A EPB41L3 RGS3 TMEM59 SMAD6 PHOX2B SMARCA4 CD209 SOX4 SLC47A1 TSC2 MIR29C GUSB NCOR2 TP73 PNPLA3 CYP7A1 FOXO1 KLRK1 MIR190A ZNF804A MC1R
STIM1 FBP1 ATP7B CHRNA7 TLR8 XIST CX3CL1 MCOLN1 TNNI1 SH3KBP1 C5AR1 ATF3 PPARGC1A EGLN2 GYS2 TLR4 BMP4 SCARB1 MMP2 TBK1 POLG FGB CD82 NR3C2 MAP2K1
CDH1 PLP1 SOX1 IL1RN ADH1B CD83 CNOT6L CHRNB3 TNFRSF8 ING1 AGT PCDH19 CCR5 UGT2B7 DES SH2B3 C3 NPM1 FABP2 SLC2A3 TRPM7 HMGB1 NOD1 RPSA DRAM1
GATA1 CBX3 HNRNPK CDCA5 AHSG DYRK1A CERT1 KHDRBS1 BSG CRYAB NTRK1 MTHFD1L VCAM1 ERAP1 ATP10D E2F1 BICD2 CNDP1 NOTCH1 TRPV4 VEGFC CNR1 MTRR LIPC FCER1A
GHR OPRD1 DNAJC19 TDG ZDHHC2 ESRRA CSF3 VWF FCER2 ILK ELAVL1 CADPS2 MIR197 CD1D MIF CCNA2 POSTN RASGRP2 PSEN1 CNGA1 CD9 ZFP36 NOX5 BMP2 MSTN
CCL3 PROS1 ADIPOQ PPARG CARD8 OPA1 HES1 S1PR1 ADIPOR1 PLAU SLC2A1 MAPT FGFR3 NLGN3 RPS17 ECHS1 SMC3 RBP4 BSND KCNE3 CDX2 LST1 CHRM2 WWC1 SMAD7
NSD2 KCNC4 HGF TRAF4 JAG2 DCT RAI1 PLEC H2AC20 ARIH2 KCNJ11 CES1 PSIP1 SNCA CREB1 IFIH1 SIGLEC7 RASSF1 EGR1 DBF4 IL6ST CCL19 CIITA HSP90AA1 ERLIN2
IER5 TFAP2A NEAT1 POLH TNFRSF11A GCH1 CACNA1C MPP1 ITGA2 ABCG2 AQP1 NQO1 PIAS1 TGFB1 PLCG1 PPP2R5E PRNP ABCB1 MIR206 HMGN5 IGF2BP1 SERPINF1 PPP2R2D FGFR2 CXCL13
SDC2 CDH5 LMNB2 ARF6 PDYN PYGM ACSL4 TRIB3 LUC7L3 MIR338 FABP3 FABP4 PTTG1 SELP CHRM3 MIR335 GAL3ST4 BGLAP PPP2R1A CARM1 TFPI JMJD6 RB1 TP53 FSHMD1A
HBB RUNX2 NBN SLC6A3 MCOLN3 XAF1 CAPN10 MIR31 AR CTNNA1 ERBB2 GNAS IL7R APBB1IP TIMP3 COMT GJA5 CGA PPP1CA ITGA1 POU2F3 RAD51 ALAD TUBA1B MZT2A
UCP2 IPO8 PARP1 MDM4 NLRP7 DNM2 KRT18 TAS2R43 SHMT1 HEXA DSPP RUNX1 KDR CP CDK5 RPS6KB1 PRDX6 EGLN1 HTR2A AGTR2 MIR145 PICALM GGCX CACNA1A USP11
PPP4R2 ARRB2 FAS TP63 ARHGEF2 PTPN12 CD46 TYMS CHP2 ORM1 DRD2 PPP2CA SERPINC1 APPL1 BCL2L1 ANGPTL6 AATF FKBP8 MDM2 PRMT1 CDK2 CXCR4 ARMS2 CYP2D6 RNF24
PPP2CB NRG1 MYOC CTNND1 STAP2 DAO RAN CFH KIR2DL3 FADS2 HSPB1 F7 HOMER1 FKBP5 LDLR NSG1 MIR222 DSG2 CEBPA CCNB1IP1 PON1 KIR3DL1 KCNK18 ZBTB7A TAS1R2
YWHAQ NME2 TSPAN1 TGM2 MIR149 CREBBP UCP1 SLC9A1 GSTZ1 TPH2 CDIPT IL33 MAPKAPK2 DPP4 CDC25B SRF DRG2 GCLC SGK1 CDKN2A DNMT1 BDNF CTDP1 CLEC4M CPM
GPX4 APOA2 PDCD1LG2 PTH MBL2 EZH2 NPY EPAS1 NMNAT2 MTOR ADAMTS13 ATP2B2 SCN1A STXBP5 MIR193A MIR21 TBX22 DROSHA DISC1 APOA1 ALDH2 SRSF1 MFN2 NOX1 CD40
BCKDHA PQBP1 EIF2AK3 LIG4 TELO2 RPS6KA2 BMI1 GLI1 IGF2 ESR2 AGTR1 ORAI1 ADAR MAP3K8 ATL1 CTNND2 LDLRAP1 FOXD3 PRKCA ABCC8 CYP21A2 PDZD11 MECP2 PARK7 DTNBP1
SFTPA1 LRFN2 SLC29A1 CA6 DLL1 IFNA1 TRAP1 CXCL12 TCF4 ADRB1 TARDBP MTTP VEGFA MED14 HCN1 IFN1@ AXL PECAM1 SCN3B LYST CYBA ASPM NF1 CDKN2B ITGB1
MAPK14 PIBF1 CAT CCND1 ENPP1 NLRP3 ALB DDAH1 MAPK3 H2AX ATP7A BMPR1B DBH CFTR FKTN MYBPC3 IKBKE POT1 AMOTL1 PDGFB KIAA1328 TRIM5 CYP2C19 FGF2 ARPC4
ALPP ARAP1 SIRT3 FTMT
